# BIOCARTA_RELA_PATHWAY

Organism: Mus musculus
Source: MSigDB 2026.2.Mm, BioCarta pathways

Acetylation and Deacetylation of RelA in The Nucleus

Members (15):
Nfkbia, Chuk, Ikbkb, Tradd, Traf6, Rela, Tnfrsf1b, Nfkb1, Tnf, Ripk1, Crebbp, Ikbkg, Fadd, Tnfrsf1a, Ep300
